# GO0060744 mammary gland branching involved in thelarche

Organism: Homo sapiens
Source: miEAA, miRWalk GO mature

microRNAs (27):
hsa-miR-10a-5p, hsa-miR-125b-5p, hsa-miR-155-5p, hsa-miR-16-5p, hsa-miR-17-5p, hsa-miR-186-5p, hsa-miR-18a-5p, hsa-miR-192-5p, hsa-miR-193b-3p, hsa-miR-19b-3p, hsa-miR-205-5p, hsa-miR-20a-5p, hsa-miR-21-5p, hsa-miR-215-5p, hsa-miR-24-3p, hsa-miR-25-3p, hsa-miR-29b-3p, hsa-miR-30a-5p, hsa-miR-30c-5p, hsa-miR-335-5p, hsa-miR-33a-5p, hsa-miR-590-3p, hsa-miR-633, hsa-miR-744-5p, hsa-miR-92a-3p,
hsa-miR-96-5p, hsa-miR-98-5p
